Organism: Caenorhabditis elegans
Source: Alliance of Genome Resources disease annotations
Evidence codes: IEA electronic annotation

Associated genes (1):
- tcab-1 (WD_REPEATS_REGION domain-containing protein): marker via orthology, IEA based on WRAP53 (Hsa)

Disease: glottis squamous cell carcinoma
A squamous cell carcinoma that is located in the glottis.
Identifier: DOID:7031
Synonyms: epidermoid carcinoma of the glottis; squamous cell carcinoma of glottis
Parent terms: is a glottis carcinoma; is a Aerodigestive Tract Squamous Cell Carcinoma
